cd9
Homo sapiens, Harmonizome dataset GeneRIF Biological Term Annotations

CD9 molecule. This gene encodes a member of the transmembrane 4 superfamily, also known as the tetraspanin family. Tetraspanins are cell surface glycoproteins with four transmembrane domains that form multimeric complexes with other cell surface proteins. The encoded protein functions in many cellular processes including differentiation, adhesion, and signal transduction, and expression of this gene plays a critical role in the suppression of cancer cell motility and metastasis. [provided by RefSeq, Jan 2011] (NCBI Entrez Gene Database, 928)

Set type: biological term
Association: gene-biological term associations from literature-supported statements describing functions of genes
Measurement: association by literature curation

Genes (41):
ITGB4, CD81, CELF1, MME, ETV6, RUNX1, ERVW-1, ZDHHC2, TNF, ITGB1, PTPN6, ADAM17, PTGFRN, PRKACA, CD9, PDPN, CLDN1, IL16, F11R, CD151, IGSF8, SHC1, TSPAN9, GCM1, TFRC,
CD46, CTNNB1, ITGB3, MMP9, ITGA6, FCER2, TGFA, MMP14, ITGA5, CD63, ALCAM, ITGA3, HBEGF, EGFR, CD38, NFKB1
